Relations of Homo sapiens PCYT1B in MSigDB transcription factor motif sets, through Pathway Commons

PCYT1B has its expression controlled by EBF2; FOXD3; FOXF2; FOXJ2; FOXO4; GATA4; LEF1; MAZ; NFE2L1; PAX2; PITX2; POU2F1; REPIN1; RFX1; TFAP4; XBP1.